Thin Ascending Limb cell, Kidney
Homo sapiens, CellMarker 2.0

Papers: Identification of kidney injury released circulating osteopontin as causal agent of respiratory failure. Science advances 2022 (PMID 35213222)
Tissue: Kidney
Condition: normal

Marker genes (1):
- PAX8 (paired box 8): experiment (PMID 35213222)
